Relations of Homo sapiens NAE1 in MSigDB transcription factor motif sets, through Pathway Commons

NAE1 has its expression controlled by ESRRA; NRF1; PAX4.